intrinsic component of peroxisomal membrane
Homo sapiens, Harmonizome dataset COMPARTMENTS Curated Protein Localization Evidence Scores

The component of the peroxisomal membrane consisting of gene products and protein complexes that have some covalently attached part (e.g. peptide sequence or GPI anchor), which spans or is embedded in one or both leaflets of the membrane. (Gene Ontology, GO_0031231)

Set type: cellular component
Association: protein-cellular component associations by integrating evidence from manual literature curation
Measurement: association by literature curation

Genes (14):
- PEX11G (peroxisomal biogenesis factor 11 gamma)
- SLC25A17 (solute carrier family 25 member 17)
- PEX3 (peroxisomal biogenesis factor 3)
- PEX16 (peroxisomal biogenesis factor 16)
- PEX13 (peroxisomal biogenesis factor 13)
- PEX10 (peroxisomal biogenesis factor 10)
- ABCD1 (ATP binding cassette subfamily D member 1)
- PEX11B (peroxisomal biogenesis factor 11 beta)
- PEX11A (peroxisomal biogenesis factor 11 alpha)
- SLC27A2 (solute carrier family 27 member 2)
- FIS1 (fission, mitochondrial 1)
- PEX12 (peroxisomal biogenesis factor 12)
- PEX2 (peroxisomal biogenesis factor 2)
- PEX26 (peroxisomal biogenesis factor 26)
